Relations of Saccharomyces cerevisiae BET1 in curated interaction databases, through Pathway Commons

BET1 interacts with ARF1 (BioGRID) [PMID 11970962, 17522384]; ATG13 (BioGRID) [PMID 23904270]; ATG14 (BioGRID) [PMID 23904270]; COG1 (BioGRID) [PMID 18086915]; COG2 (BioGRID) [PMID 18086915]; SEC13 (BioGRID) [PMID 9685263, 23904270]; YKT6 (BioGRID) [PMID 10591633, 11251068, 11994317, 21987636].